Gene set: lipid metabolism disorder
Species: Homo sapiens
Database: Harmonizome dataset DISEASES Curated Gene-Disease Association Evidence Scores
Description: An inherited metabolic disorder that involves the creation and degradation of lipids. (Human Disease Ontology, DOID_3146)
Set type: disease
Association: gene-disease associations by integrating evidence from manual literature curation
Measurement: association by literature curation

Genes (14):
DHCR7, ABCA1, PHYH, ANGPTL3, APOE, PCSK9, LCAT, APOC2, LDLRAP1, MTTP, PEX7, TAFAZZIN, APOB, LPL
